ablepharon macrostomia syndrome
Xenopus tropicalis, Alliance of Genome Resources disease annotations

A syndrome characterized by ablepharon, macrostomia, abnormal external ears, syndactyly of the hands and feet, dry and coarse skin or redundant folds of skin, absent or sparse hair, genital malformations and developmental delay and that has material basis in heterozygous mutation in the TWIST2 gene on chromosome 2q37.

Identifier: DOID:0060550
Synonyms: AMS
Parent terms: is a autosomal dominant disease; is a syndrome; is a Multiple Abnormalities; is a Macrostomia; is a Eye Abnormalities
Evidence codes: IEA electronic annotation

Associated genes (2):
- twist1 (twist family bHLH transcription factor 1): implicated via orthology, IEA based on TWIST2 (Hsa)
- usb1 (U6 snRNA biogenesis phosphodiesterase 1): implicated via orthology, IEA based on usb1 (Dre)
